GO term: kinetochore binding
Species: Mus musculus
Database: Gene Ontology annotations
Description: Binding to a kinetochore, a proteinaceous structure on a condensed chromosome, beside the centromere, to which the spindle fibers are attached.
Identifier: GO:0043515
Parent terms: is a binding
Aspect: molecular function
Evidence codes: IBA biological aspect of ancestor; IDA direct assay; IEA electronic annotation; IMP mutant phenotype; ISO sequence orthology; ISS sequence or structural similarity; NAS non-traceable author statement

Genes annotated directly (6):
- Clasp1 (CLIP associating protein 1): enables, IBA; ISO
- Mad1l1 (MAD1 mitotic arrest deficient 1-like 1): enables, ISS; IEA; ISO
- Spdl1 (spindle apparatus coiled-coil protein 1): enables, ISS; IBA; IEA; ISO
- Cenph (centromere protein H): enables, IDA PMID:10488063; IBA; IEA; ISO
- Cenpe (centromere protein E): enables, IDA PMID:12925705; IEA; ISO
- Ttk (Ttk protein kinase): enables, IMP (part of mitotic spindle assembly checkpoint signaling) PMID:25197064

Complexes and other annotated entities (1):
- Chromosomal passenger complex: enables, NAS PMID:17956729
